Gene set: frem2
Species: Homo sapiens
Database: Harmonizome dataset GeneRIF Biological Term Annotations
Description: FRAS1 related extracellular matrix protein 2. This gene encodes an integral membrane protein containing numerous CSPG (chondroitin sulfate proteoglycan element) repeats and Calx-beta domains. The encoded protein localizes to the basement membrane, forming a ternary complex that plays a role in epidermal-dermal interactions. This protein is important for the integrity of skin and renal epithelia. Mutations in this gene are associated with Fraser syndrome. [provided by RefSeq, Apr 2014] (NCBI Entrez Gene Database, 341640)
Set type: biological term
Association: gene-biological term associations from literature-supported statements describing functions of genes
Measurement: association by literature curation

Genes (6):
- FRAS1 (Fraser extracellular matrix complex subunit 1)
- FREM1 (FRAS1 related extracellular matrix 1)
- FREM2 (FRAS1 related extracellular matrix 2)
- GREM1 (gremlin 1, DAN family BMP antagonist)
- GRIP1 (glutamate receptor interacting protein 1)
- ITGA8 (integrin subunit alpha 8)
